# L-valine transmembrane transport

Organism: Bos taurus
Source: Gene Ontology annotations
Aspect: biological process
Evidence codes: IEA electronic annotation

The directed movement of L-valine across a membrane.

Genes annotated directly (1):
- SLC43A1 (solute carrier family 43 member 1): involved in, IEA

Identifier: GO:1903785
Parent terms: is a valine transport; is a L-alpha-amino acid transmembrane transport
